Disease: dystonia 9
Species: Drosophila melanogaster
Database: Alliance of Genome Resources disease annotations
Description: A dystonia that is characterized by paroxysmal choreoathetosis and progressive spastic paraplegia, with episodes often precipitated by alcohol, fatigue, or emotional stress, and that has material basis in autosomal dominant inheritance of heterozygous mutation in the solute carrier family 2 member 1 (SLC2A1) gene on chromosome 1p34.
Identifier: DOID:0090044
Synonyms: DYT9; episodic choreoathetosis/spasticity; kinesigenic choreoathetosis with episodic ataxia and spasticity; paroxysmal choreoathetosis with episodic ataxia; paroxysmal choreoathetosis with spasticity
Parent terms: is a autosomal dominant disease; is a glucose transporter type 1 deficiency syndrome; is a dystonia; is a Muscle Spasticity
Evidence codes: IEA electronic annotation

Associated genes (1):
- Glut1 (Glucose transporter 1): implicated via orthology, IEA based on SLC2A1 (Hsa)
